Organism: Homo sapiens
Source: DGIdb

Targets (24):
- ABCG2 (ATP binding cassette subfamily G member 2 (JR blood group)): TTD
- ACAT1 (acetyl-CoA acetyltransferase 1): TEND, TdgClinicalTrial
- ALOX5 (arachidonate 5-lipoxygenase): inhibitor; ChEMBL
- CD83 (CD83 molecule): NCI
- CYP1A2 (cytochrome P450 family 1 subfamily A member 2): DTC
- CYP2C9 (cytochrome P450 family 2 subfamily C member 9): DTC
- CYP2D6 (cytochrome P450 family 2 subfamily D member 6 (gene/pseudogene)): DTC, PharmGKB
- CYP3A4 (cytochrome P450 family 3 subfamily A member 4): DTC
- DHFR (dihydrofolate reductase): NCI
- G6PD (glucose-6-phosphate dehydrogenase): FDA, PharmGKB
- HIF1A (hypoxia inducible factor 1 subunit alpha): DTC
- HLA-B (major histocompatibility complex, class I, B): PharmGKB
- HPGD (15-hydroxyprostaglandin dehydrogenase): DTC
- MAPT (microtubule associated protein tau): DTC
- MTR (5-methyltetrahydrofolate-homocysteine methyltransferase): PharmGKB
- NT5E (5'-nucleotidase ecto): NCI
- PPARG (peroxisome proliferator activated receptor gamma): TdgClinicalTrial
- PTGS1 (prostaglandin-endoperoxide synthase 1): inhibitor; ChEMBL, TdgClinicalTrial
- PTGS2 (prostaglandin-endoperoxide synthase 2): inhibitor; ChEMBL, TdgClinicalTrial
- SLC19A1 (solute carrier family 19 member 1): PharmGKB
- SLC46A1 (solute carrier family 46 member 1): inhibitor; GuideToPharmacology
- TYMP (thymidine phosphorylase): NCI
- TYMS (thymidylate synthetase): PharmGKB
- TYMSOS (TYMS opposite strand RNA): PharmGKB

Compound: SULFASALAZINE
